Gene set: CARHSP1
Species: Homo sapiens
Database: Enrichr library Enrichr Submissions TF-Gene Coocurrence
Set type: genes that most often occur with a transcription factor in gene lists submitted by users
Resource: http://amp.pharm.mssm.edu/Enrichr

Genes (299):
SDC4, HSPA5, CD82, SERPINE2, CDC20, LMNA, NPPC, MCM6, ENO1, PIM1, UBE2C, CLU, PLIN2, PRDX1, HSP90AA1, EIF4EBP1, PLAUR, ZYX, PGK1, GADD45B, APOE, POLR1G, COTL1, FTH1, GLIPR2,
CRIP2, LDHA, HSPA8, MFGE8, PLIN3, JUNB, PRKCSH, MARCKSL1, AHNAK, CTSD, P4HB, EEF2, PDPK1, THBS1, SLC3A2, MCM2, FANCA, ZFP36L1, IDH1, LRIG1, LITAF, LASP1, HNRNPAB, MCM3, ANXA1,
BLVRB, CELSR1, SGK1, DNMT1, MRPS12, RAB31, CST3, PTTG1, YWHAZ, ANLN, COL4A1, BIRC5, ADM, EFHD2, DDAH2, ISG15, KLF4, CAPG, TUBB4B, SPARC, FN1, CLIC1, FADS1, DUSP1, CLIC4,
STAT3, ID3, LIMA1, S100A10, MKI67, CD44, GLUL, LGALS3, IGFBP4, TRAF3, CCNB1, PGAM1, HMGB2, STMN1, RHOC, EZR, TSPO, TSC22D1, MARCKS, AXL, PLPP3, PABPC1, VIM, PHGDH, DDR2,
TOP2A, MGST1, GDF15, CCNA2, TAGLN2, SH3BGRL3, CDK1, PRDX6, ARPC1B, TK1, ANXA5, ITM2C, GADD45G, TJP2, HDGF, CTSC, AKAP12, SOCS3, NHERF1, MYC, S100A6, PCNA, TIMP2, TPX2, GLRX,
GSN, H1-0, TXNIP, EIF1, YWHAH, CKB, FABP5, SAT1, TGM2, SLC7A5, IFITM3, DDOST, FOS, EPHX1, SERPINH1, CCND1, PSAT1, MCM5, NPM1, SULF2, GAPDH, GPI, DUSP6, GPX1, LGALS1,
HMOX1, TMSB10, MRPS7, CNN2, RRM2, HMGCS1, SMIM29, SOD2, VCL, S100A11, CCND2, LDLR, FASN, IRF1, DHRS3, NIBAN2, CCN2, TUBA1C, PTMA, EPRS1, TGFBI, ASNS, PRG2, YBX1, CCNB2,
DLC1, WDR1, MRTFA, COL4A2, MT2A, TUBB, STOM, FLNA, SQSTM1, GNAI2, SPP1, VCAN, IFITM2, MYH9, CHEK2, CNN3, BHLHE40, LY6E, PNP, SOX4, TUBA1B, NDRG1, ERRFI1, NCOA3, LGALS3BP,
TUBA4A, MYL6, GJA1, FSCN1, EGR1, HMGA1, ALDOA, EHD1, TINAGL1, PKM, KPNA2, PRNP, CSRP2, ZFP36L2, KLF2, SLC2A1, CSRP1, EMP1, SERPINB8, COL1A1, HSPB1, CCN1, JUN, ACTB, SOAT2,
ZFP36, TUBB2A, H1-2, BTG2, S100A4, BTG1, GSTP1, TNFRSF12A, IRS2, TUBA1A, GRN, RTN4, ID1, PHLDA1, ANXA3, JPT1, RHOB, GADD45A, ACTN1, MCM7, ANXA2, CTSB, HOOK1, TUBB6, F2R,
MCM4, PXDN, TPM1, NUSAP1, CSTB, ATF3, CA2, AURKB, KLF6, DBI, PKN1, VAT1, CD81, MTHFD2, ODC1, CITED2, TFRC, ATP1B1, LMNB1, PDLIM1, NPC2, DDIT4, PITRM1, EMP3, ACTG1,
CEBPB, PRC1, CRIP1, CFL1, DNPEP, TIMP1, PSAP, CD9, CTDSP2, UHRF1, IER3, CDKN1A, PFN1, MSN, DPYSL3, FLNB, DPYSL2, NFKBIA, B2M, TPI1, HOOK2, ALCAM, TPM4, ID2
